Organism: Canis lupus familiaris
Source: miRDB v6.0
Method: targets predicted by MirTarget, scored from 50 to 100; a score above 80 is most likely real

Predicted targets, score 80 to 90 (101):
- DMC1 (DNA meiotic recombinase 1)
- SNAP29 (synaptosome associated protein 29)
- RPRD1B (regulation of nuclear pre-mRNA domain containing 1B)
- CBL (Cbl proto-oncogene)
- TMEM47 (transmembrane protein 47)
- MMP8 (matrix metallopeptidase 8)
- DAB2IP (DAB2 interacting protein)
- GPX3 (glutathione peroxidase 3)
- ATRN (attractin)
- CCDC141 (coiled-coil domain containing 141)
- NT5C1B (5'-nucleotidase, cytosolic IB)
- TSPAN5 (tetraspanin 5)
- TMTC3 (transmembrane O-mannosyltransferase targeting cadherins 3)
- PCYT1A (phosphate cytidylyltransferase 1A, choline)
- POU6F1 (POU class 6 homeobox 1)
- IP6K1 (inositol hexakisphosphate kinase 1)
- EHF (ETS homologous factor)
- C17H2orf68 (chromosome 17 C2orf68 homolog)
- SERPINB5 (serpin family B member 5)
- ZNF638 (zinc finger protein 638)
- CDCP1 (CUB domain containing protein 1)
- POU2F1 (POU class 2 homeobox 1)
- SH3PXD2B (SH3 and PX domains 2B)
- RO60 (Ro60, Y RNA binding protein)
- SRSF1 (serine and arginine rich splicing factor 1)
- MAN1A2 (mannosidase alpha class 1A member 2)
- FRMD6 (FERM domain containing 6)
- SNAPC4 (small nuclear RNA activating complex polypeptide 4)
- CPT1A (carnitine palmitoyltransferase 1A)
- CPEB2 (cytoplasmic polyadenylation element binding protein 2)
- EIF5B (eukaryotic translation initiation factor 5B)
- NUP62 (nucleoporin 62)
- UPF3B (UPF3B regulator of nonsense mediated mRNA decay)
- METAP2 (methionyl aminopeptidase 2)
- CAPRIN1 (cell cycle associated protein 1)
- CACNG8 (calcium voltage-gated channel auxiliary subunit gamma 8)
- PDK4 (pyruvate dehydrogenase kinase 4)
- KCND3 (potassium voltage-gated channel subfamily D member 3)
- BRSK1 (BR serine/threonine kinase 1)
- ZNF367 (zinc finger protein 367)
- ADA2 (adenosine deaminase 2)
- TPM1 (tropomyosin 1)
- LOC476416 (orphan sodium- and chloride-dependent neurotransmitter transporter NTT5-like)
- PIAS2 (protein inhibitor of activated STAT 2)
- CEP104 (centrosomal protein 104)
- ERBB4 (erb-b2 receptor tyrosine kinase 4)
- ZFP91 (ZFP91 zinc finger protein, atypical E3 ubiquitin ligase)
- PIM2 (Pim-2 proto-oncogene, serine/threonine kinase)
- ACTA1 (actin alpha 1, skeletal muscle)
- PLXDC1 (plexin domain containing 1)
- HEATR4 (HEAT repeat containing 4)
- B3GNT5 (UDP-GlcNAc:betaGal beta-1,3-N-acetylglucosaminyltransferase 5)
- PTX3 (pentraxin 3)
- AAK1 (AP2 associated kinase 1)
- TMEM164 (transmembrane protein 164)
- ARF6 (ADP ribosylation factor 6)
- TAB2 (TGF-beta activated kinase 1 (MAP3K7) binding protein 2)
- MTFR1 (mitochondrial fission regulator 1)
- ITPR1 (inositol 1,4,5-trisphosphate receptor type 1)
- PARS2 (prolyl-tRNA synthetase 2, mitochondrial)
- DENND5A (DENN domain containing 5A)
- MYPN (myopalladin)
- UBXN10 (UBX domain protein 10)
- DCDC2B (doublecortin domain containing 2B)
- MID2 (midline 2)
- TMEM182 (transmembrane protein 182)
- RCAN2 (regulator of calcineurin 2)
- ZBED10 (Putative protein ZBED10P)
- LOC486353 (SEC14-like protein 4)
- EEA1 (early endosome antigen 1)
- CEP164 (centrosomal protein 164)
- MIS18A (MIS18 kinetochore protein A)
- CHN2 (chimerin 2)
- PKHD1 (PKHD1 ciliary IPT domain containing fibrocystin/polyductin)
- ASGR2 (asialoglycoprotein receptor 2)
- GABRQ (gamma-aminobutyric acid type A receptor subunit theta)
- AGAP1 (ArfGAP with GTPase domain, ankyrin repeat and PH domain 1)
- DCDC2 (doublecortin domain containing 2)
- CHRNB1 (cholinergic receptor nicotinic beta 1 subunit)
- PERM1 (PPARGC1 and ESRR induced regulator, muscle 1)
- PPP4R3A (protein phosphatase 4 regulatory subunit 3A)
- IGSF10 (immunoglobulin superfamily member 10)
- SLC22A3 (solute carrier family 22 member 3)
- TTI1 (TELO2 interacting protein 1)
- EFCAB14 (EF-hand calcium binding domain 14)
- DGKG (diacylglycerol kinase gamma)
- ITGAX (integrin subunit alpha X)
- XCR1 (X-C motif chemokine receptor 1)
- CIMIP2B (ciliary microtubule inner protein 2B)
- AADACL4 (arylacetamide deacetylase like 4)
- PRND (prion like protein doppel)
- KIAA0513 (KIAA0513)
- CEP44 (centrosomal protein 44)
- CLNK (cytokine dependent hematopoietic cell linker)
- PRRC2C (proline rich coiled-coil 2C)
- NUP155 (nucleoporin 155)
- SSH2 (slingshot protein phosphatase 2)
- FRK (fyn related Src family tyrosine kinase)
- OR5AC26 (olfactory receptor family 5 subfamily AC member 26)
- KIF24 (kinesin family member 24)
- IPO5 (importin 5)

Predicted targets, score 90 to 100 (42):
KLHL11, STAT5B, CALCA, VANGL1, THUMPD1, ELF5, PCLAF, SLC41A1, CHD7, SP6, GIT2, REST, TTLL12, SLA, ADGRF5, AHCYL2, MTFR1L, ARHGAP26, GPR55, CHIC1, ACNAT, ECSCR, LOC102156503, PIGG, INO80D,
TBC1D20, LSAMP, NAA30, PLAGL2, ARPP21, SV2B, CDC27, NRXN1, NFE2L1, GAPVD1, GPR26, PLXNB1, ADIPOR2, MAPK10, QRICH1, HRAS, APLN

Transcript models since retired from RefSeq, score 80 or more (211):
XM_005615503, XM_005615816, XM_005616281, XM_005616861, XM_005617069, XM_005617187, XM_005617188, XM_005617189, XM_005617190, XM_005617191, XM_005617650, XM_005617873, XM_005618331, XM_005618675, XM_005619226, XM_005620442, XM_005621270, XM_005622532, XM_005622837, XM_005622840, XM_005622842, XM_005622987, XM_005623396, XM_005624463, XM_005625221,
XM_005625412, XM_005625415, XM_005625421, XM_005625422, XM_005626094, XM_005626103, XM_005627464, XM_005627466, XM_005627953, XM_005630305, XM_005630924, XM_005631118, XM_005631120, XM_005631958, XM_005631959, XM_005632595, XM_005632641, XM_005633580, XM_005633656, XM_005634213, XM_005634214, XM_005634287, XM_005634412, XM_005634785, XM_005634847,
XM_005634919, XM_005635221, XM_005635222, XM_005635224, XM_005635639, XM_005635640, XM_005635642, XM_005635842, XM_005635909, XM_005635912, XM_005635913, XM_005636015, XM_005636016, XM_005636107, XM_005636108, XM_005636110, XM_005636316, XM_005636318, XM_005636319, XM_005636366, XM_005636808, XM_005636809, XM_005637005, XM_005637371, XM_005637877,
XM_005638474, XM_005639312, XM_005639442, XM_005639664, XM_005639665, XM_005639666, XM_005639759, XM_005640363, XM_005640572, XM_005640742, XM_005641668, XM_005641699, XM_014106366, XM_014106562, XM_014106594, XM_014106900, XM_014107393, XM_014107585, XM_014107586, XM_014107660, XM_014107715, XM_014107716, XM_014107717, XM_014107718, XM_014107719,
XM_014107804, XM_014107805, XM_014107806, XM_014107944, XM_014107945, XM_014107946, XM_014107947, XM_014107948, XM_014108009, XM_014108094, XM_014108288, XM_014108631, XM_014108634, XM_014108851, XM_014109042, XM_014109250, XM_014109378, XM_014109467, XM_014109688, XM_014110275, XM_014110301, XM_014110316, XM_014110360, XM_014110904, XM_014110919,
XM_014111020, XM_014111602, XM_014111603, XM_014111891, XM_014111892, XM_014111894, XM_014111895, XM_014111896, XM_014111897, XM_014111898, XM_014112397, XM_014112401, XM_014112600, XM_014112601, XM_014112602, XM_014112603, XM_014112604, XM_014112605, XM_014112606, XM_014112608, XM_014112730, XM_014112845, XM_014112890, XM_014114368, XM_014114369,
XM_014114370, XM_014114371, XM_014114372, XM_014114766, XM_014115017, XM_014115177, XM_014115429, XM_014115430, XM_014115432, XM_014115891, XM_014116046, XM_014116205, XM_014116559, XM_014116864, XM_014117060, XM_014117062, XM_014117064, XM_014117351, XM_014117387, XM_014117522, XM_014117523, XM_014117524, XM_014117525, XM_014117884, XM_014118210,
XM_014118234, XM_014118488, XM_014118642, XM_014118822, XM_014118903, XM_014118937, XM_014118939, XM_014119073, XM_014119075, XM_014119545, XM_014119555, XM_014121280, XM_014121337, XM_014121986, XM_014121987, XM_532081, XM_533841, XM_534308, XM_534555, XM_535406, XM_535503, XM_538412, XM_541027, XM_541145, XM_541265,
XM_543764, XM_544702, XM_545841, XM_546131, XM_547000, XM_547506, XM_843366, XM_845460, XM_850237, XM_856188, XM_858808

microRNA: cfa-miR-8823
